Organism: Mus musculus
Source: miEAA, NPInter mature

microRNAs (7):
mmu-miR-290a-5p mmu-miR-342-3p mmu-miR-293-5p mmu-miR-292a-5p mmu-miR-216b-5p mmu-miR-128-3p mmu-miR-6539

microRNA set: NONMMUG041913
